Organism: Escherichia coli K-12
Source: Gene Ontology annotations
Aspect: biological process
Evidence codes: IBA biological aspect of ancestor

Genes annotated directly (1):
- prpD (2-methylcitrate dehydratase): involved in, IBA

Further genes annotated to more specific terms (6):
- prpE (propionyl-CoA synthetase)
- prpC (2-methylcitrate synthase)
- prpR (DNA-binding transcriptional dual regulator PrpR)
- ackA (acetate kinase)
- acnB (AcnB)
- prpB (2-methylisocitrate lyase)

GO term: propionate metabolic process
The chemical reactions and pathways involving propionate, the anion derived from propionic (propanoic) acid, a carboxylic acid important in the energy metabolism of ruminants.
Identifier: GO:0019541
Synonyms: propanoate metabolic process; propanoate metabolism; propionate metabolism
Parent terms: is a short-chain fatty acid metabolic process
Child terms with annotated genes: propionate biosynthetic process (1); propionate catabolic process (6)
